NONHSAG026483
Homo sapiens, miEAA, NPInter mature

microRNAs (3):
- hsa-miR-1251-5p
- hsa-miR-193b-3p
- hsa-miR-532-3p
